Organism: Homo sapiens
Source: MSigDB 2026.2.Hs, KEGG MEDICUS pathways

Members (46):
- CTNNB1 (catenin beta 1)
- FZD3 (frizzled class receptor 3)
- FRAT1 (FRAT regulator of Wnt signaling pathway 1)
- GSK3B (glycogen synthase kinase 3 beta)
- TCF7 (transcription factor 7)
- FRAT2 (FRAT regulator of Wnt signaling pathway 2)
- APC (APC regulator of Wnt signaling pathway)
- WNT7A (Wnt family member 7A)
- WNT5A (Wnt family member 5A)
- FZD7 (frizzled class receptor 7)
- FZD5 (frizzled class receptor 5)
- WNT8A (Wnt family member 8A)
- WNT2 (Wnt family member 2)
- FZD10 (frizzled class receptor 10)
- FZD8 (frizzled class receptor 8)
- WNT5B (Wnt family member 5B)
- WNT7B (Wnt family member 7B)
- WNT16 (Wnt family member 16)
- WNT2B (Wnt family member 2B)
- WNT10A (Wnt family member 10A)
- DVL1 (dishevelled segment polarity protein 1)
- LRP5 (LDL receptor related protein 5)
- AXIN1 (axin 1)
- LRP6 (LDL receptor related protein 6)
- WNT1 (Wnt family member 1)
- TCF7L2 (transcription factor 7 like 2)
- WNT6 (Wnt family member 6)
- LEF1 (lymphoid enhancer binding factor 1)
- WNT4 (Wnt family member 4)
- CCND1 (cyclin D1)
- FZD9 (frizzled class receptor 9)
- DVL2 (dishevelled segment polarity protein 2)
- WNT9A (Wnt family member 9A)
- DVL3 (dishevelled segment polarity protein 3)
- TCF7L1 (transcription factor 7 like 1)
- FZD1 (frizzled class receptor 1)
- WNT8B (Wnt family member 8B)
- WNT3 (Wnt family member 3)
- FZD6 (frizzled class receptor 6)
- MYC (MYC proto-oncogene, bHLH transcription factor)
- FZD2 (frizzled class receptor 2)
- FZD4 (frizzled class receptor 4)
- WNT10B (Wnt family member 10B)
- WNT3A (Wnt family member 3A)
- AXIN2 (axin 2)
- WNT9B (Wnt family member 9B)

Gene list: KEGG_MEDICUS_REFERENCE_WNT_SIGNALING_PATHWAY_CANONICAL_PATHWAY
Pathway Definition from KEGG: WNT -> (FZD+LRP5/6) -> (DVL+FRAT) -| (GSK3B+AXIN+APC) -| CTNNB1 -> TCF/LEF => (MYC,CCND1). Wnt signaling pathway, Canonical pathway. Pathway ID: N00056. Pathway type: Reference. Pathway class: nt06505 WNT signaling.
Exact source: N00056
